# TG(18:3(6Z,9Z,12Z)/24:0/18:3(9Z,12Z,15Z))

Organism: Homo sapiens
Source: Harmonizome dataset HMDB Metabolites of Enzymes
Set type: metabolite
Association: protein-metabolite associations by manual literature curation
Measurement: association by literature curation

Genes (34):
- DGAT1 (diacylglycerol O-acyltransferase 1)
- APOA4 (apolipoprotein A4)
- LIPE (lipase E, hormone sensitive type)
- PNPLA4 (patatin like domain 4, phospholipase and triacylglycerol lipase)
- CEL (carboxyl ester lipase)
- PNLIPRP2 (pancreatic lipase related protein 2 (gene/pseudogene))
- APOA5 (apolipoprotein A5)
- CETP (cholesteryl ester transfer protein)
- SLC27A1 (solute carrier family 27 member 1)
- APOE (apolipoprotein E)
- MOGAT2 (monoacylglycerol O-acyltransferase 2)
- CD36 (CD36 molecule (CD36 blood group))
- PNPLA3 (patatin like domain 3, 1-acylglycerol-3-phosphate O-acyltransferase)
- MOGAT3 (monoacylglycerol O-acyltransferase 3)
- DGAT2 (diacylglycerol O-acyltransferase 2)
- APOC3 (apolipoprotein C3)
- LPL (lipoprotein lipase)
- CPT1A (carnitine palmitoyltransferase 1A)
- APOB (apolipoprotein B)
- CPT1B (carnitine palmitoyltransferase 1B)
- MGLL (monoglyceride lipase)
- MTTP (microsomal triglyceride transfer protein)
- PNLIPRP1 (pancreatic lipase related protein 1)
- LIPA (lipase A, lysosomal acid type)
- LIPC (lipase C, hepatic type)
- CES1 (carboxylesterase 1)
- LIPF (lipase F, gastric type)
- P4HB (prolyl 4-hydroxylase subunit beta)
- PLB1 (phospholipase B1)
- LIPG (lipase G, endothelial type)
- PNLIP (pancreatic lipase)
- MOGAT1 (monoacylglycerol O-acyltransferase 1)
- APOA1 (apolipoprotein A1)
- CPT2 (carnitine palmitoyltransferase 2)

Link: http://www.hmdb.ca/metabolites/HMDB52936
